Transcription factor: ONECUT3 (one cut homeobox 3)
Species: Homo sapiens
Database: ChEA3 tissue library, adipose
Content: genes co-expressed with the factor in samples of this tissue

Co-expressed genes (300):
PRSS27, GOLGA6L22, CACNG8, C3P1, CYP2F1, OTOG, CYP2A13, RP11-823P9.3, ALG3P1, RP11-98J23.1, DNAJB8, CT476828.21, CT476828.5, LHFPL4, RP11-404K5.2, LL0XNC01-16G2.1, U82671.8, GCNT3, RP11-989E6.11, SPATA31B1P, AC069513.1, GFY, ZDHHC22, RP11-1023L17.2, GOLGA6D,
RP11-24M17.5, RP11-382D8.5, GRM4, KLK3, TLCD3B, MUC6, GOLGA6L17P, HTR1A, REXO1L6P, TMEM105, CIMIP5, MORN3, C6orf132, TSPAN10, POM121L3P, CATSPERG, C19orf84, CYP2A7P1, MFRP, ACTL11P, HAP1, RTP5, MUC4, KLK4, RP1L1,
HTR3C, CPNE6, RP11-216N14.5, PRR21, IGFN1, FOXP3, GPR179, KRTAP10-10, KLK2, RP11-104H15.12, PNMA5, CA5A, C13orf42, USP17L11, CAPN13, CACNA1F, RP11-10O17.1, FGD5P1, ZC3H8, AC009299.4, TTC22, B3GALT5, MPIG6B, NIBAN3, U82695.5,
LRAT, SLC35E3, KCNC1, PRR36, KLK15, SLC22A8, RPL3L, SPIB, RP11-147B8.4, REXO1L1P, CYP8B1, KCNJ9, SH2D3A, TMEM91, STRC, TMEM266, ASIC4, CALB1, KCNA7, PLEKHD1, EYA3, LRTM2, SLC12A3, PROM2, EIF4E1B,
ZIC3, GOLGA6L2, APOC2, MUC3A, MUC12, SLC27A5, CFAP99, RP11-240B13.2, NAT16, EMX1, NOS1, DDX11L16, KLHL33, ZAN, MYH7B, IGDCC3, C16orf96, TMEM179, PLA2G2F, IFNL3, LRRC74B, SACK1C, KRTAP10-11, SPIRE2, GABRP,
KIF6, MDS2, RPS6KA5, SLC52A1, AP1M1, FBXO24, ZNF273, SPATA31D3, TULP1, CTD-2521M24.4, AQP6, IGFL1, ZFHX2, RP11-460E7.8, TRMT9B, ATP1A4, AC105339.1, NCAN, DNM1P31, TUBB4A, CRX, MAGEC3, RP3-407E4.3, COX6B2, ST8SIA2,
FAM169BP, MUC17, GOLGA6L1, RSPH10B2, PGLYRP2, KRTAP10-9, PAX4, MROH7, PABPC1L2A, NUTM1, SLC6A11, OR2AT2P, HMGB1P39, CTCFL, RP11-798K23.3, DAO, ZBTB8A, GSTO2, MUC2, FOXG1, ZNF490, SCGB3A2, CFAP74, DNM1P34, CCDC27,
LRFN2, PLK5, SPDYE11, HRH3, RP11-814E24.1, ABHD12B, ANKLE1, ABC13-47488600E17.1, RP11-794P6.2, KLK10, RP11-797H7.1, KLHL35, POM121L6P, IRAK1BP1, FAM120C, TRIM73, SCRT2, KNCN, TMEM239, VAX1, CHST12, GTF2IP13, ATXN3, RASGEF1A, PNCK,
BSND, ONECUT1, ORC6, CT476828.20, KIR3DX1, RP11-452D2.2, RP1-296G17.3, MUCL3, RP11-44M6.3, C10orf71, GNG13, ZBTB8B, PAX2, GARIN6, ITIH6, AC008132.13, POU2AF1, PCSK5, HELB, PHOX2B, DMBX1, FOXI2, LMX1B, HHLA1, EPHA8,
SAG, SDR42E2, SLC23A1, USP17L23, KCNJ6, IZUMO2, PPP2R2C, LPO, SIAH3, MOG, SLC5A5, ATP6V0A2, SPATA31E3P, CHRNA4, MAGEA4, PCDHGA6, OR7E129P, SDK2, OR7E145P, SPACA6, KRT9, ARL10, PALM3, RP11-702C7.2, PLA2G4D,
LDHBP1, RSPH6A, DISP3, HTR6, MAB21L4, OR10H5, SHISA9, ZNF556, ZNF483, CABP2, CCDC33, NPAP1, CEACAM22P, RP11-390M11.1, SLC6A10P, TFAP4, RP11-483E23.2, RP11-432M8.5, ABCB5, RHBG, ST8SIA5, RUFY4, CASP14, CACNA1B, KLK6,
RBFOX3, FUT3, SPATA31E2P, AP005901.1, AL023806.1, LIN28A, AC023491.2, DPYSL5, ZNF891, SULT2A1, AC012454.4, GJB4, ARK2C, RP11-1379J22.7, CFAP251, CDKL5, ODAD1, COL20A1, CACNA1E, MIR9-1HG, LYPD5, CARMIL3, RP11-848G14.5, ZNF554, GRM6
